Compounds and their targets, Probes & Drugs
Organism: Homo sapiens

LLK203: USP2 (cellular pActivity 6.05); USP8 (cellular pActivity 6.28)
MS102: USP2 (inhibitor)
GSK2643943A: USP20 (biochemical pActivity 6.8)
BAY-728: USP21 (biochemical pActivity 4.85)
PD166198: USP25 (biochemical pActivity 6.06); USP28 (biochemical pActivity 5.96)
USP25/28 inhibitor AZ1: USP28 (biochemical pActivity 6.16); USP25 (biochemical pActivity 6.21)
FT206: USP28 (biochemical pActivity 6.96)
USP28-IN-3: USP28 (biochemical pActivity 7.0; cellular pActivity 7.0)
CT1113: USP28 (inhibitor; biochemical pActivity 7.0)
USP28-IN-4: USP28 (inhibitor; biochemical pActivity 7.4; cellular pActivity 7.4)
CAS-010: USP28 (inhibitor; biochemical pActivity 8.66)
PD128117: USP30 (biochemical pActivity 6.26); UCHL1 (biochemical pActivity 6.26)
ST-539: USP30 (biochemical pActivity 6.43)
SB1-F-21: USP30 (biochemical pActivity 6.51); UCHL1 (biochemical pActivity 7.14); JOSD1 (biochemical pActivity 6.18)
MF-094: USP30 (biochemical pActivity 6.9)
MTX115325: USP30 (biochemical pActivity 7.92)
FT385: USP30 (biochemical pActivity 8.82)
USP30inh: USP30 (inhibitor; biochemical pActivity 8.6; cellular pActivity 6.8)
Huib32: USP32 (biochemical pActivity 7.67)
P22074: USP47 (biochemical pActivity 4.85)
PD129765: USP47 (biochemical pActivity 5.46); USP7 (biochemical pActivity 5.46); USP8 (biochemical pActivity 6.54)
USP5-IN-1: USP5 (biochemical pActivity 5.13)
HBX 19818: USP7 (biochemical pActivity 4.55; cellular pActivity 4.55); USP10 (biochemical pActivity 4.85)
USP7-IN-1: USP7 (biochemical pActivity 4.92)
USP8-IN-1: USP7 (biochemical pActivity 4.98); USP8 (cellular pActivity 5.58)
P 22077: USP7 (biochemical pActivity 5.1; cellular pActivity 5.1); USP10 (biochemical pActivity 5.22); USP47 (biochemical pActivity 5.06; cellular pActivity 5.06)
P005091: USP7 (biochemical pActivity 5.24; cellular pActivity 5.38); USP47 (biochemical pActivity 5.37; cellular pActivity 5.37)
PD199097: USP7 (biochemical pActivity 5.25)
USP7-IN-8: USP7 (biochemical pActivity 5.48)
GNE-6776: USP7 (biochemical pActivity 5.87; cellular pActivity 5.59)
PD199098: USP7 (biochemical pActivity 6.03)
GNE-6640: USP7 (biochemical pActivity 6.12; cellular pActivity 6.52)
BAP1-IN-1: USP7 (biochemical pActivity 6.13)
(Rac)-XL177A: USP7 (biochemical pActivity 6.26)
PD199099: USP7 (biochemical pActivity 6.35)
USP7/USP47 inhibitor: USP7 (biochemical pActivity 6.38; cellular pActivity 6.38); USP47 (biochemical pActivity 6.0; cellular pActivity 6.0)
HBX 41108: USP7 (biochemical pActivity 6.38; cellular pActivity 6.38); USP8 (biochemical pActivity 7.02); USP47 (biochemical pActivity 6.4)
PD199124: USP7 (biochemical pActivity 6.68)
PD199102: USP7 (biochemical pActivity 6.89)
XL 188: USP7 (biochemical pActivity 7.05)
